# apt (apontic)

Organism: Drosophila melanogaster
Source: TFLink, small- and large-scale evidence

Targets (2):
rpr, Socs36E
